GOBP_NUTRIENT_STORAGE
Mus musculus, MSigDB 2026.2.Mm, GO biological process

nutrient storage

Exact source: GO:0170062

Members (113):
Mospd2 Ces1a Aup1 Rnf213 Angptl3 Ptpn2 Bscl2 Mup2 Dysf Alkbh7 Cry2 Mup4 Cds2 Adig Fitm1 Ldah Itgb3 Fabp2 Pparg Pisd C3 Tle6 Hexa Nr1h3 Ttc39b
Taok3 Tmem135 Ces1g Nlrp5 Mup5 Smim22 Lpl Fto Gba1 Asxl1 Negr1 Dgat2 Sqle Cideb Gm2a Asxl2 Fitm2 Ehd1 Ppara Fxn Apoc4 Bltp1 Rab40c Npc2 Acvr1c
Apoe Gla Dab2ip Clstn3 Zfyve1 Soat2 Plin5 Zc3h12a Pla2g4c Acacb Plin2 Ldaf1 Npc1 Fabp1 Cidea Crp Ikbke Apoa1 Ffar2 Scarb1 Nfkbia Itgav Ces1e Fabp4 Nr1h2
Mup1 Hilpda Abcg1 B4galnt1 Lep Cds1 Rbp1 Pnpla2 Soat1 Stat5b Ooep Lrat Vstm2a Apob Stard4 Cd36 Pla2g10 Cav1 Plin3 Mup3 Srebf2 Phlda2 Dgat1 Khdc3 Padi6
Mup11 Hexb Cry1 Cidec Ces1f Nrip1 Lipa Mest Trem2 Stat5a Nfkb1 Msr1 Sirt1
